Organism: Homo sapiens
Source: Harmonizome dataset HMDB Metabolites of Enzymes
Set type: metabolite
Association: protein-metabolite associations by manual literature curation
Measurement: association by literature curation

Genes (34):
APOA1 APOA4 APOA5 APOB APOC3 APOE CD36 CEL CES1 CETP CPT1A CPT1B CPT2 DGAT1 DGAT2 LIPA LIPC LIPE LIPF LIPG LPL MGLL MOGAT1 MOGAT2 MOGAT3
MTTP P4HB PLB1 PNLIP PNLIPRP1 PNLIPRP2 PNPLA3 PNPLA4 SLC27A1

Gene set: TG(24:1(15Z)/18:1(11Z)/22:2(13Z,16Z))
Link: http://www.hmdb.ca/metabolites/HMDB52067
